Organism: Xenopus laevis
Source: Gene Ontology annotations
Aspect: biological process
Evidence codes: ISS sequence or structural similarity

Genes annotated directly (1):
- sephs1.L (selenophosphate synthetase 1 L homeolog): acts upstream of or within, ISS

GO term: L-selenocysteine biosynthetic process
The chemical reactions and pathways resulting in the formation of L-selenocysteine, an essential component of glutathione peroxidase and some other proteins.
Identifier: GO:0016260
Synonyms: selenocysteine anabolism; selenocysteine biosynthesis; selenocysteine formation; selenocysteine synthesis
Parent terms: is a amino acid biosynthetic process; is a modified amino acid biosynthetic process; is a proteinogenic amino acid biosynthetic process
